microRNA set: positive regulation of transcription by RNA polymerase III (GO:0045945)
Species: Mus musculus
Database: miEAA, GO Annotations indirect mature

microRNAs (67):
- mmu-let-7b-5p
- mmu-miR-10a-5p
- mmu-miR-10b-5p
- mmu-miR-1192
- mmu-miR-1195
- mmu-miR-1199-5p
- mmu-miR-124-3p
- mmu-miR-1251-5p
- mmu-miR-126a-5p
- mmu-miR-136-5p
- mmu-miR-15a-5p
- mmu-miR-181a-5p
- mmu-miR-188-5p
- mmu-miR-1903
- mmu-miR-1933-3p
- mmu-miR-1946a
- mmu-miR-1955-5p
- mmu-miR-19b-3p
- mmu-miR-223-3p
- mmu-miR-26a-5p
- mmu-miR-298-5p
- mmu-miR-3065-5p
- mmu-miR-3082-5p
- mmu-miR-3089-5p
- mmu-miR-30a-5p
- mmu-miR-30b-5p
- mmu-miR-30c-5p
- mmu-miR-30d-5p
- mmu-miR-30e-5p
- mmu-miR-324-3p
- mmu-miR-329-3p
- mmu-miR-339-5p
- mmu-miR-340-5p
- mmu-miR-344f-3p
- mmu-miR-3470a
- mmu-miR-3473d
- mmu-miR-362-3p
- mmu-miR-370-3p
- mmu-miR-378a-3p
- mmu-miR-384-3p
- mmu-miR-384-5p
- mmu-miR-425-5p
- mmu-miR-466f-3p
- mmu-miR-466n-3p
- mmu-miR-466q
- mmu-miR-467f
- mmu-miR-495-3p
- mmu-miR-503-5p
- mmu-miR-5101
- mmu-miR-541-5p
- mmu-miR-546
- mmu-miR-665-3p
- mmu-miR-666-3p
- mmu-miR-669c-3p
- mmu-miR-674-5p
- mmu-miR-692
- mmu-miR-7013-3p
- mmu-miR-7055-3p
- mmu-miR-706
- mmu-miR-709
- mmu-miR-743a-3p
- mmu-miR-743b-3p
- mmu-miR-804
- mmu-miR-876-5p
- mmu-miR-9-5p
- mmu-miR-99a-5p
- mmu-miR-99b-5p
